Lewy body core
Rattus norvegicus, Gene Ontology annotations

The center portion of a Lewy body. In Parkinson's disease, it contains a matted meshwork of filaments.

Identifier: GO:1990037
Parent terms: is a cellular anatomical structure; part of Lewy body
Aspect: cellular component
Evidence codes: IEA electronic annotation; ISO sequence orthology

Genes annotated directly (3):
- Atf4 (activating transcription factor 4): located in, IEA; ISO
- Fbxo7 (F-box protein 7): located in, IEA; ISO
- Herpud1 (homocysteine inducible ER protein with ubiquitin like domain 1): located in, IEA; ISO
